# ZNF501 (zinc finger protein 501)

Organism: Homo sapiens
Source: ChEA3 tissue library, innate immunity
Content: genes co-expressed with the factor in samples of this tissue

Co-expressed genes (300):
TTBK1, CNTN5, RNF180, ZBTB20, RBAK, TMEM179, SLC17A8, CACNA2D2, FBN3, EFCAB7, ZNF286A, GLRA2, SLC26A7, FLRT1, ETNK2, ARPP21, PABPC4L, EPB41L5, AMER2, JRKL, ATP8A1, CCDC160, FUT9, TTC9B, MAP3K9,
KAT14, USP54, ZNF214, WWC3, CEP44, SPIN1, GARRE1, MARK1, PDS5B, KLHL1, TMEM169, TRAF5, CEP57, BEND4, CWF19L2, PRKAB2, ATL1, KATNAL1, FAM110C, DLGAP1, PCDHB16, PARD3B, MRFAP1L1, FBXO3, TLL1,
TAF9B, ZNF181, SCAPER, ARHGDIG, LETM1P2, SCRN3, PCMTD2, FER, ZNF510, POLR2M, ZNF250, PDCL, SARAF, CTXND1, PCSK2, DLG3, CEP290, ZNF827, ZNF558, DDX6, MSANTD4, CCP110, GSPT2, GARNL3, PLCE1,
RSBN1, SEPTIN7, MLF1, KLHL9, RPL21P134, RAB39B, SULT1C4, EBF1, FOXJ1, KLF12, RUNDC1, TLCD5, TRIM23, ARMCX4, CIPC, MICU2, LSM14A, YTHDC2, RABGAP1, DGCR5, FAM13C, SPAST, RTP1, MYO16, ALKBH8,
SRCIN1, ZNF354C, CASD1, CLCC1, B4GALNT1, RAB9B, PAFAH1B1, ZNF470, FAM30B, RIMS1, SCRN1, SERINC1, SCN2A, PRKAR1A, LRRIQ1, WDR27, CHRM3, SLC30A9, CDKN1B, IDS, ZNF521, NR3C2, B3GALNT1, FNBP1L, MATR3,
IRS1, NLGN4X, ZFP14, IPO9, ABAT, CNTNAP2, ACBD5, CEBPG, RP11-382A20.3, SCHIP1, WDR17, RFTN2, TCAF1, RAB3C, GRIA4, AC079807.3, TMEM98, GPM6B, AUTS2, CDH8, KIDINS220, IFT57, PPP2R2B, ZMYND11, ANKRD18CP,
UNC79, FOXD4L4, CBX1, NONO, NBEA, SCAMP1, SPAG16, PREPL, ZNF606, RUFY3, RP11-766F14.2, SYBU, CXADR, PCYT1B, EPHA7, SCD5, MAPK10, KLHL23, CELF5, CD24, MTATP6P27, OGA, DACH1, ZNF260, DHX40,
PEG3, PLCXD3, CDC7, NHP2P1, ADCY1, RP11-404K5.2, QKI, EPHA4, LRRC7, SOX9, ADGRB3, SEPTIN2, CACNA2D1, LRCH2, KIFAP3, ZNF711, E2F5, ATAD1, ANK2, GRIA3, EML5, PTPN21, ZIC1, NALF1, TMEM178B,
MBOAT2, PLEKHG1, YES1, KLHL42, LRRC37A16P, ZNF772, AXIN2, ZNF572, KIAA1549L, NGRN, GLDC, IGSF3, CEP97, CASK, CLCN3, KIF5C, MAP9, IFT38, PFN2, ZNF148, SERTAD4, USP22, BMP7, TMEM47, WNK3,
HMGN1, PAX3, MSL1, CDH2, SOBP, MAGI1, SNAP91, SEMA6A, RNF144A, KIF3A, TMEM14A, CHL1, FAT3, NDFIP1, SLC12A2, TMTC4, CNTN1, SOX11, PJA2, RFX3, CILP, EXD2, CLASP2, MAP2, PREX2,
PPP1R3C, DZIP1, TCP11, NEK11, GRIA1, POU3F2, ANKRD50, LCA5, ABI2, PTPN11, NOL4, RNF20, MAP6, HLTF, DCLK2, POU3F4, USP47, RP3-403A15.5, NUDT11, TTC3, SOX1, UBE2QL1, NCAM2, PPP1R9A, ZNF532,
NOVA1, TMOD2, TOX3, GPRASP2, FGF11, AP2B1, ZNF451, CTNND2, ASXL3, NSD3, FZD3, RP11-294C11.2, MEGF10, DCX, PCDHA6, SMC3, SARM1, SEPTIN11, PNMA2, SCML2P2, CSRNP3, RP11-266L9.6, CTD-2026G22.1, ARHGAP35, GRAMD4P7
